Disease: normal pressure hydrocephalus
Species: Drosophila melanogaster
Database: Alliance of Genome Resources disease annotations
Description: A communicating hydrocephalus characterized by normal cerebrospinal fluid pressure, gait instability, cognitive decline, and impaired bladder control. Onset is usually in late adulthood.
Identifier: DOID:1572
Synonyms: Hakim's syndrome; Hakim syndrome; low pressure hydrocephalus; NPH; NPH (normal pressure hydrocephalus)
Parent terms: is a hydrocephalus; is a communicating hydrocephalus
Child terms with annotated genes: normal pressure hydrocephalus 1 (1)
Evidence codes: IEA electronic annotation

Associated genes (1):
- CG17687 (uncharacterized protein): implicated via orthology, IEA based on Cfap43 (Mmu)
